# LYCOPENE

Organism: Homo sapiens
Source: DSigDB
Evidence: PubChem bioassay activity

Targets (4):
- ESR1 (estrogen receptor 1): Potency 6.6824 uM; Potency 7.5624 uM; Ratio Potency (uM) 13.9605 uM
- AR (androgen receptor): Ratio Potency (uM) 19.7391 uM
- EHMT2 (euchromatic histone lysine methyltransferase 2): Potency 19.9526 uM
- GMNN (geminin DNA replication inhibitor): Potency 18.8375 uM
